Relations of Homo sapiens DAZL in curated interaction databases, through Pathway Commons

DAZL interacts with AGO1 (BioGRID) [PMID 29395067]; AGO2 (BioGRID) [PMID 29395067]; AGO3 (BioGRID) [PMID 29395067]; ALG13 (BioGRID) [PMID 29395067]; ANKHD1 (BioGRID) [PMID 29395067]; ANKRD17 (BioGRID) [PMID 29395067]; ATXN2 (BioGRID) [PMID 29395067]; ATXN2L (BioGRID) [PMID 29395067]; BICC1 (BioGRID) [PMID 29395067]; BOLL (IntAct) [PMID 15806553]; CAPRIN1 (BioGRID) [PMID 29395067]; CASC3 (BioGRID) [PMID 29395067]; CELF1 (BioGRID) [PMID 29395067]; CELF2 (BioGRID) [PMID 29395067]; CEP85 (BioGRID) [PMID 29395067]; CNOT1 (BioGRID) [PMID 29395067]; CNOT3 (BioGRID) [PMID 29395067]; CNOT9 (BioGRID) [PMID 29395067]; CPEB4 (BioGRID) [PMID 29395067]; CPSF6 (BioGRID) [PMID 29395067]; CPSF7 (BioGRID) [PMID 29395067]; CSDE1 (BioGRID) [PMID 29395067]; DAP3 (BioGRID) [PMID 29395067]; DAZ1 (IntAct/BioGRID/HPRD) [PMID 10857750, 10903443, 12511597]; DAZ4 (HPRD) [PMID 12511597].
DAZL interacts with DAZAP1 (IntAct/BioGRID/HPRD) [PMID 10857750, 29395067]; DAZAP2 (IntAct/BioGRID/HPRD) [PMID 10857750]; DDX1 (BioGRID) [PMID 29395067]; DDX6 (BioGRID) [PMID 29395067]; DHX36 (BioGRID) [PMID 29395067]; EEF1A2 (BioGRID) [PMID 33961781]; EGFR (BioGRID) [PMID 28065597]; EIF4ENIF1 (BioGRID) [PMID 29395067]; EIF4G3 (BioGRID) [PMID 29395067]; ELAVL2 (BioGRID) [PMID 33961781]; ELAVL3 (BioGRID) [PMID 33961781]; FAM120A (BioGRID) [PMID 29395067]; FAM120C (BioGRID) [PMID 29395067]; FAM98A (BioGRID) [PMID 29395067]; FBRSL1 (BioGRID) [PMID 29395067]; FMR1 (BioGRID) [PMID 29395067]; FNDC3B (BioGRID) [PMID 29395067]; FUBP1 (BioGRID) [PMID 29395067]; FUBP3 (BioGRID) [PMID 29395067]; FXR2 (BioGRID) [PMID 29395067]; G3BP1 (BioGRID) [PMID 29395067]; G3BP2 (BioGRID) [PMID 29395067]; GRSF1 (BioGRID) [PMID 29395067]; HELZ (BioGRID) [PMID 29395067]; HNRNPA1 (BioGRID) [PMID 29395067].
DAZL interacts with HNRNPA2B1 (BioGRID) [PMID 29395067]; HNRNPA3 (BioGRID) [PMID 29395067]; HNRNPDL (BioGRID) [PMID 29395067]; HNRNPL (BioGRID) [PMID 29395067]; HNRNPR (BioGRID) [PMID 29395067]; HNRNPUL1 (BioGRID) [PMID 29395067]; HSPD1 (BioGRID) [PMID 33961781]; IGF2BP1 (BioGRID) [PMID 29395067]; IGF2BP2 (BioGRID) [PMID 29395067]; IGF2BP3 (BioGRID) [PMID 29395067]; ILF3 (BioGRID) [PMID 29395067]; KHSRP (BioGRID) [PMID 29395067]; LARP1B (BioGRID) [PMID 29395067]; LARP4 (BioGRID) [PMID 29395067]; LARP4B (BioGRID) [PMID 29395067]; LSM12 (BioGRID) [PMID 29395067]; LSM14A (BioGRID) [PMID 29395067]; LSM14B (BioGRID) [PMID 29395067]; MAGED1 (BioGRID) [PMID 29395067]; MBNL1 (BioGRID) [PMID 29395067]; MBNL2 (BioGRID) [PMID 29395067]; MCRIP1 (BioGRID) [PMID 29395067]; MCRIP2 (BioGRID) [PMID 29395067]; MEX3A (BioGRID) [PMID 29395067]; MKRN2 (BioGRID) [PMID 29395067].
DAZL interacts with MOV10 (BioGRID) [PMID 29395067]; MRPS31 (BioGRID) [PMID 29395067]; MRPS7 (BioGRID) [PMID 29395067]; MRPS9 (BioGRID) [PMID 29395067]; N4BP2 (BioGRID) [PMID 29395067]; NCBP1 (BioGRID) [PMID 33961781]; NUFIP2 (BioGRID) [PMID 29395067]; OTUD4 (BioGRID) [PMID 29395067]; PABPC1 (BioGRID) [PMID 29395067]; PABPC4 (BioGRID) [PMID 29395067]; PAIP1 (BioGRID) [PMID 33961781]; PAIP2 (BioGRID) [PMID 29395067]; PARP12 (BioGRID) [PMID 29395067]; PATL1 (BioGRID) [PMID 29395067]; PEG10 (BioGRID) [PMID 29395067]; POTEKP (BioGRID) [PMID 33961781]; PRMT1 (BioGRID) [PMID 29395067]; PRRC2A (BioGRID) [PMID 29395067]; PRRC2B (BioGRID) [PMID 29395067]; PRRC2C (BioGRID) [PMID 29395067]; PSPC1 (BioGRID) [PMID 29395067]; PTBP1 (BioGRID) [PMID 29395067]; PTBP3 (BioGRID) [PMID 29395067]; PTCD3 (BioGRID) [PMID 29395067]; PUM1 (BioGRID) [PMID 29395067].
DAZL interacts with PUM2 (IntAct/BioGRID/HPRD) [PMID 12511597, 15806553, 29395067]; PXN (BioGRID) [PMID 33961781]; R3HDM1 (BioGRID) [PMID 29395067]; R3HDM2 (BioGRID) [PMID 29395067]; RAVER1 (BioGRID) [PMID 29395067]; RBM20 (BioGRID) [PMID 29395067]; RBM33 (BioGRID) [PMID 29395067]; RBM47 (BioGRID) [PMID 29395067]; RBMS1 (BioGRID) [PMID 29395067]; RBMS2 (BioGRID) [PMID 29395067]; RBMS3 (BioGRID) [PMID 29395067]; RC3H1 (BioGRID) [PMID 29395067]; RC3H2 (BioGRID) [PMID 29395067]; RNF214 (BioGRID) [PMID 29395067]; SECISBP2 (BioGRID) [PMID 29395067]; SECISBP2L (BioGRID) [PMID 29395067]; SF1 (BioGRID) [PMID 29395067]; SMAP2 (BioGRID) [PMID 29395067]; SMG1 (BioGRID) [PMID 29395067]; SMG5 (BioGRID) [PMID 29395067]; SMG7 (BioGRID) [PMID 29395067]; STAU2 (BioGRID) [PMID 29395067]; STRAP (BioGRID) [PMID 29395067]; SYNCRIP (BioGRID) [PMID 29395067]; TAF15 (BioGRID) [PMID 29395067].
DAZL interacts with TDRD3 (BioGRID) [PMID 29395067]; TIAL1 (BioGRID) [PMID 29395067]; TNRC6A (BioGRID) [PMID 29395067]; TNRC6B (BioGRID) [PMID 29395067]; TOP3B (BioGRID) [PMID 29395067]; TRA2B (BioGRID) [PMID 29395067]; TRAF3 (BioGRID) [PMID 33961781]; TUT4 (BioGRID) [PMID 29395067]; UBAP2 (BioGRID) [PMID 29395067]; UBAP2L (BioGRID) [PMID 29395067]; UPF1 (BioGRID) [PMID 29395067]; USP10 (BioGRID) [PMID 29395067]; WDR83 (BioGRID) [PMID 33961781]; YTHDF1 (BioGRID) [PMID 29395067]; YTHDF2 (BioGRID) [PMID 29395067]; YTHDF3 (BioGRID) [PMID 29395067]; ZC3H7A (BioGRID) [PMID 29395067]; ZCCHC2 (BioGRID) [PMID 29395067]; ZCCHC3 (BioGRID) [PMID 29395067]; ZSWIM8 (BioGRID) [PMID 29395067].